Organism: Arabidopsis thaliana
Source: Gene Ontology annotations
Aspect: molecular function
Evidence codes: ISS sequence or structural similarity

Genes annotated directly (3):
- Hop1 (stress-inducible protein): enables, ISS
- Hop2 (stress-inducible protein): enables, ISS
- Hop3 (stress-inducible protein): enables, ISS

GO term: preprotein binding
Binding to a preprotein, the unprocessed form of a protein destined to undergo co- or post-translational processing.
Identifier: GO:0070678
Synonyms: unprocessed protein binding
Parent terms: is a protein binding
